Organism: Homo sapiens
Source: Human Phenotype Ontology gene annotations

Genes with this phenotype in their diseases (28):
- BBS9 (Bardet-Biedl syndrome 9): Bardet-Biedl syndrome (ORPHA:110, very rare)
- IFT74 (intraflagellar transport 74): Bardet-Biedl syndrome (ORPHA:110, very rare)
- IFT172 (intraflagellar transport 172): Bardet-Biedl syndrome (ORPHA:110, very rare)
- WDPCP (WD repeat containing planar cell polarity effector): Bardet-Biedl syndrome (ORPHA:110, very rare)
- BBIP1 (BBSome interacting protein 1): Bardet-Biedl syndrome (ORPHA:110, very rare)
- MKS1 (MKS transition zone complex subunit 1): Bardet-Biedl syndrome (ORPHA:110, very rare)
- BBS12 (Bardet-Biedl syndrome 12): Bardet-Biedl syndrome (ORPHA:110, very rare)
- ARL6 (ARF like GTPase 6): Bardet-Biedl syndrome (ORPHA:110, very rare)
- SCAPER (S-phase cyclin A associated protein in the ER): Bardet-Biedl syndrome (ORPHA:110, very rare)
- SCLT1 (sodium channel and clathrin linker 1): Bardet-Biedl syndrome (ORPHA:110, very rare)
- BBS2 (Bardet-Biedl syndrome 2): Bardet-Biedl syndrome (ORPHA:110, very rare)
- GJA1 (gap junction protein alpha 1): oculodentodigital dysplasia, autosomal recessive (OMIM:257850)
- IFT27 (intraflagellar transport 27): Bardet-Biedl syndrome (ORPHA:110, very rare)
- BBS10 (Bardet-Biedl syndrome 10): Bardet-Biedl syndrome (ORPHA:110, very rare)
- NPR2 (natriuretic peptide receptor 2): tall stature-scoliosis-macrodactyly of the great toes syndrome (OMIM:615923, 1/1)
- BBS5 (Bardet-Biedl syndrome 5): Bardet-Biedl syndrome (ORPHA:110, very rare)
- CEP290 (centrosomal protein 290): Bardet-Biedl syndrome (ORPHA:110, very rare)
- TRIM32 (tripartite motif containing 32): Bardet-Biedl syndrome (ORPHA:110, very rare)
- BBS7 (Bardet-Biedl syndrome 7): Bardet-Biedl syndrome (ORPHA:110, very rare)
- CEP19 (centrosomal protein 19): Bardet-Biedl syndrome (ORPHA:110, very rare)
- CFAP418 (cilia and flagella associated protein 418): Bardet-Biedl syndrome (ORPHA:110, very rare)
- BBS1 (Bardet-Biedl syndrome 1): Bardet-Biedl syndrome (ORPHA:110, very rare)
- TTC8 (tetratricopeptide repeat domain 8): Bardet-Biedl syndrome (ORPHA:110, very rare)
- SDCCAG8 (SHH signaling and ciliogenesis regulator SDCCAG8): Bardet-Biedl syndrome (ORPHA:110, very rare)
- BBS4 (Bardet-Biedl syndrome 4): Bardet-Biedl syndrome (ORPHA:110, very rare)
- MKKS (MKKS centrosomal shuttling protein): Bardet-Biedl syndrome (ORPHA:110, very rare)
- LZTFL1 (leucine zipper transcription factor like 1): Bardet-Biedl syndrome (ORPHA:110, very rare)
- NPHP1 (nephrocystin 1): Bardet-Biedl syndrome (ORPHA:110, very rare)

Phenotype: Fifth finger distal phalanx clinodactyly
Bending or curvature of the distal phalanx of little finger in the radial direction (i.e., towards the 4th finger).
Identifier: HP:0005769
Parent terms: is a Clinodactyly of the 5th finger; is a Abnormality of the distal phalanx of the 5th finger
